GO term: 'de novo' CTP biosynthetic process
Species: Rattus norvegicus
Database: Gene Ontology annotations
Description: The chemical reactions and pathways resulting in the formation of cytidine 5'-triphosphate (CTP) from simpler components.
Identifier: GO:0044210
Synonyms: 'de novo' cytidine 5'-triphosphate biosynthetic process
Parent terms: is a CTP biosynthetic process
Aspect: biological process
Evidence codes: IEA electronic annotation; ISO sequence orthology

Genes annotated directly (5):
- Ctps1 (CTP synthase 1): involved in, IEA
- Dhodh (dihydroorotate dehydrogenase): involved in, ISO
- Cad (carbamoyl-phosphate synthetase 2, aspartate transcarbamylase, and dihydroorotase): involved in, IEA; ISO
- Ctps2 (CTP synthase 2): involved in, IEA
- Umps (uridine monophosphate synthetase): involved in, ISO
